# nuclear-transcribed mRNA poly(A) tail shortening (GO:0000289)

Organism: Drosophila melanogaster
Source: FlyEnrichr library GO Biological Process 2018
Set type: genes annotated to a Gene Ontology biological process

Genes (9):
- Not1 (Not1)
- PAN3 (Poly(A) specific ribonuclease subunit PAN3)
- Pabp2 (Pabp2)
- Pop2 (Pop2)
- twin (twin)
- cu (curled)
- smg (smaug)
- PAN2 (Poly(A)-binding protein-dependent poly(A) ribonuclease 2)
- Not3 (CCR4-NOT transcription complex subunit 3)
